NONHSAG040031
Homo sapiens, miEAA, NPInter mature

microRNAs (8):
hsa-miR-192-3p, hsa-miR-193b-3p, hsa-miR-670-5p, hsa-miR-362-5p, hsa-miR-324-3p, hsa-miR-217-5p, hsa-miR-215-5p, hsa-miR-500b-5p
